Organism: Homo sapiens
Source: Probes & Drugs

Targets (4):
- CYP1A2 (cytochrome P450 family 1 subfamily A member 2): biochemical pActivity 4.9
- GBA1 (glucosylceramidase beta 1): binding agent
- CYP2D6 (cytochrome P450 family 2 subfamily D member 6 (gene/pseudogene)): biochemical pActivity 5.5
- HIF1A (hypoxia inducible factor 1 subunit alpha): biochemical pActivity 4.9

Compound: AMBROXOL
